microRNA set: beta-3 adrenergic receptor binding (GO:0031699)
Species: Homo sapiens
Database: miEAA, GO Annotations indirect mature

microRNAs (23):
- hsa-miR-181a-5p
- hsa-miR-181c-5p
- hsa-miR-877-3p
- hsa-miR-516a-3p
- hsa-miR-335-5p
- hsa-miR-3675-3p
- hsa-miR-4691-5p
- hsa-miR-660-3p
- hsa-miR-148a-3p
- hsa-miR-181d-5p
- hsa-miR-516b-3p
- hsa-miR-130b-3p
- hsa-miR-182-5p
- hsa-let-7a-5p
- hsa-miR-19a-3p
- hsa-miR-130b-5p
- hsa-miR-181b-5p
- hsa-miR-7162-5p
- hsa-miR-5193
- hsa-miR-19b-3p
- hsa-miR-6792-3p
- hsa-miR-4753-3p
- hsa-miR-6749-3p
